# EPHB forward signaling

Organism: Rattus norvegicus
Source: NCI-Nature Pathway Interaction Database, Enrichment Map gene sets
Note: members projected from human orthologs

Genes (33):
Pxn, Rap1b, Rasa1, Hras, Kalrn, Nras, Grb2, Src, Tf, Grb7, Ephb3, Crk, Dnm1, Efna5, Nck1, Kras, Efnb3, Rac1, Map2k1, Pik3r1, Ephb2, Mapk3, Rras, Rap1a, Ptk2,
Synj1, Pak1, Ephb1, Efnb2, Mapk1, Efnb1, Itsn1, Shc1
